microRNA set: enzyme linked receptor protein signaling pathway
Species: Mus musculus
Database: miEAA, miRPathDB GO Biological process mature

microRNAs (5):
- mmu-miR-125b-2-3p
- mmu-miR-133b-3p
- mmu-miR-151-3p
- mmu-miR-378b
- mmu-miR-463-3p
